Organism: Homo sapiens
Source: Harmonizome dataset GO Biological Process Annotations 2025
Set type: biological process
Association: gene-biological process associations from curated gene annotations
Measurement: association by literature curation

Genes (23):
ILDR1, PKP3, VSIG1, MUC2, RBP4, TLR9, MUC13, PIWIL4, CRACD, TFF2, PBLD, LSR, MUC6, SERPINA3, NOD2, CXADR, SRFBP1, SCRIB, TFF3, TFF1, LACRT, MUC4, PRRC1

Gene list: epithelial structure maintenance
A tissue homeostatic process required for the maintenance of epithelial structure. (Gene Ontology, GO_0010669)
Link: http://amigo.geneontology.org/amigo/term/GO:0010669
